# Split hand foot deformity 1

Organism: Homo sapiens
Source: DisGeNET, all sources
Class: Congenital Abnormality

Score 0.3 or more (3):
- DLX6 (distal-less homeobox 6)
- DLX5 (distal-less homeobox 5)
- SEM1 (SEM1 26S proteasome subunit)

Score 0.1 to 0.3 (7):
BRAF, RPE65, UVRAG, TP63, CKAP4, MAP3K20, MAP3K20-AS1

Score below 0.1, mostly text-mined (61):
- EEC1 (ectrodactyly, ectodermal dysplasia and cleft lip/palate syndrome 1)
- CD1A (CD1a molecule)
- MAP2K7 (mitogen-activated protein kinase kinase 7)
- CD68 (CD68 molecule)
- BHLHA9 (basic helix-loop-helix family member a9)
- SHFM3 (Split-hand/foot malformation 3)
- EPHB2 (EPH receptor B2)
- IL1A (interleukin 1 alpha)
- IL1B (interleukin 1 beta)
- NRAS (NRAS proto-oncogene, GTPase)
- PIK3CA (phosphatidylinositol-4,5-bisphosphate 3-kinase catalytic subunit alpha)
- PIK3CB (phosphatidylinositol-4,5-bisphosphate 3-kinase catalytic subunit beta)
- PIK3CD (phosphatidylinositol-4,5-bisphosphate 3-kinase catalytic subunit delta)
- PIK3CG (phosphatidylinositol-4,5-bisphosphate 3-kinase catalytic subunit gamma)
- MAPK1 (mitogen-activated protein kinase 1)
- MAP2K1 (mitogen-activated protein kinase kinase 1)
- RAF1 (Raf-1 proto-oncogene, serine/threonine kinase)
- S100A1 (S100 calcium binding protein A1)
- S100B (S100 calcium binding protein B)
- CD163 (CD163 molecule)
- ECD (ecdysoneless cell cycle regulator)
- ZHX2 (zinc fingers and homeoboxes 2)
- AKT1 (AKT serine/threonine kinase 1)
- AR (androgen receptor)
- CD19 (CD19 molecule)
- CDH3 (cadherin 3)
- EGFR (epidermal growth factor receptor)
- EP300 (EP300 lysine acetyltransferase)
- FGFR1 (fibroblast growth factor receptor 1)
- FGFR2 (fibroblast growth factor receptor 2)
- GLI2 (GLI family zinc finger 2)
- HDGF (heparin binding growth factor)
- IFNA1 (interferon alpha 1)
- IFNA13 (interferon alpha 13)
- IGF2 (insulin like growth factor 2)
- IL6 (interleukin 6)
- INHBB (inhibin subunit beta B)
- JAG2 (jagged canonical Notch ligand 2)
- ANOS1 (anosmin 1)
- KRAS (KRas proto-oncogene, GTPase)
- MID1 (midline 1)
- PCYT1A (phosphate cytidylyltransferase 1A, choline)
- PRKCD (protein kinase C delta)
- RANGAP1 (Ran GTPase activating protein 1)
- ROS1 (ROS proto-oncogene 1, receptor tyrosine kinase)
- CCL18 (C-C motif chemokine ligand 18)
- SHFM2 (split hand/foot malformation (ectrodactyly) type 2)
- SPP1 (secreted phosphoprotein 1)
- TGFB1 (transforming growth factor beta 1)
- TNF (tumor necrosis factor)
- TP53 (tumor protein p53)
- UGT8 (UDP glycosyltransferase 8)
- SNX3 (sorting nexin 3)
- USP14 (ubiquitin specific peptidase 14)
- LMTK2 (lemur tail kinase 2)
- CD274 (CD274 molecule)
- INSIG2 (insulin induced gene 2)
- PHF20 (PHD finger protein 20)
- CLEC1B (C-type lectin domain family 1 member B)
- QTRT1 (queuine tRNA-ribosyltransferase catalytic subunit 1)
- SHFM5 (split hand/foot malformation (ectrodactyly) type 5)

UMLS: C2931019
